# PMC7181746-41467 2020 15886 MOESM8 ESM.xlsx-Patient 15 CCF-Affected Genes PITX1

Organism: Homo sapiens
Source: Enrichr library Rummagene transcription factors
Set type: gene sets mined from supplementary tables of open-access papers
Resource: https://rummagene.com/

Genes (171):
LIPK, CEP250, A4GALT, RNF213, TMEM150C, NPHS2, OTOGL, CYP2C18, ADAM7, AGK, OBSCN, SLC38A10, SEZ6, COG3, ZNF521, LCTL, APC, BRSK2, MAST2, A2M, PTBP2, CYP2C9, CENPF, CLCN7, BMF,
SMURF1, IRAK3, PTPRF, DENND4B, ADRA1A, CCT8, SLX4, USH2A, GRM2, TAC1, SMAP1, RYR3, ZBTB47, OTUD1, SPTLC3, CFAP77, GNS, CCDC88A, CCDC141, ZFYVE27, ADAMTS15, SPAG17, SLC6A5, RIPOR3, WNK2,
SYT10, MDGA1, ZAN, VCL, DBH, HHAT, WDR62, SLC9C1, TRAPPC13, DLGAP4, SLC12A1, LPCAT1, ASCC3, PRDM10, CPNE4, ELAPOR1, SAMD4B, AQP9, PRMT2, TMPRSS6, STK39, SPPL2B, ACAD9, PCIF1, TSBP1,
WNT16, ADAMTS3, SEC14L4, TCF4, SCIN, CSMD3, TLK1, MCM3, RGS9, KRT73, FGFR1, GAK, AEN, CATSPER3, DZIP3, PPFIA4, NLK, TMEM132E, CDH1, PLEKHH2, ANKRD42, AP2A1, INTS1, DNAH3, GUCY1A2,
GBF1, COL22A1, ST3GAL6, OTULINL, CAPN9, TTPA, CANT1, PLG, SFMBT2, CPEB1, ENTPD6, BMP1, AKAP1, SRP72, COL4A4, SNED1, MYBPC3, DDX21, WDR87, CYP2C19, SORD, ADAM32, FER1L5, ARHGEF1, DPP10,
WIF1, VEPH1, MIA, SIDT2, SARM1, OTULIN, TFF2, DHRS2, CACNA1B, NOS1, RAF1, ADCY2, QRICH2, PAM, COL14A1, ST6GAL1, TTLL6, TLN1, NOTCH2, SIK2, DNM1L, TAS1R2, RACGAP1, NT5M, UFSP2,
CDC42BPB, PAK1, DLG2, NRG3, MRPL44, ST6GALNAC4, SORBS1, GABRB3, OSBPL6, PRPF38B, CDH12, INTS13, TLL2, GNPNAT1, CRTC3, ANXA6, MCC, TEP1, VARS1, EIF2AK3, CDC20B

Study: PMC7181746
